rRNA (adenine-N6-)-methyltransferase activity
Xenopus laevis, Gene Ontology annotations

Catalysis of the reaction: adenosine in rRNA + S-adenosyl-L-methionine = H+ + N(6)-methyladenosine in rRNA + S-adenosyl-L-homocysteine.

Identifier: GO:0008988
Parent terms: is a N-methyltransferase activity; is a rRNA (adenine) methyltransferase activity
Aspect: molecular function
Evidence codes: IEA electronic annotation; ISS sequence or structural similarity

Genes annotated directly (1):
- zcchc4.S (zinc finger CCHC-type containing 4 S homeolog): enables, IEA; ISS
